Curated Gene Ontology annotations of one organism
Evidence codes: IDA direct assay

intracellular iron ion homeostasis (biological process, GO:0006879)
- VIT1 (Vacuolar iron transporter 1): involved in, IDA PMID:30742036

vacuolar membrane (cellular component, GO:0005774)
- VIT1: located in, IDA PMID:30742036

protein homodimerization activity (molecular function, GO:0042803)
- VIT1: enables, IDA PMID:30742036

Organism: Eucalyptus grandis
